Organism: Danio rerio
Source: Alliance of Genome Resources disease annotations
Evidence codes: IEA electronic annotation

Associated genes (2):
- htr2aa (5-hydroxytryptamine receptor 2Aa): implicated via orthology, IEA based on HTR2A (Hsa)
- htr2ab (5-hydroxytryptamine receptor 2Ab): implicated via orthology, IEA based on HTR2A (Hsa)

Disease: alcoholic psychosis
An alcohol-induced mental disorder involving prominent hallucinations and delusions occurring during or shortly after acute alcohol intoxication or withdrawal.
Identifier: DOID:252
Synonyms: alcoholic psychoses
Parent terms: is a alcohol-induced mental disorder
